# Whipple disease

Organism: Homo sapiens
Source: Enrichr library Rare Diseases GeneRIF ARCHS4 Predictions
Set type: genes associated with a disease
Resource: https://www.ncbi.nlm.nih.gov/gene/about-generif

Genes (200):
DENND4B, MLLT6, PTK2B, MSC, TRAF1, TLR2, LILRB2, HCK, WAS, RAPGEF1, ELL, RELB, MAN2B1, CD74, FBRS, SASH3, VASP, MBD2, RIN3, EML3, RNASET2, AKNA, PLEKHO2, NOP9, CMTR1,
RPS6KA1, RAC2, RASAL3, HCLS1, NINJ1, GRK2, UPF1, ANAPC2, PIK3AP1, MGAT1, TNFRSF14, CD40, NCF1, NLRC5, KDM2A, PARP10, SH3BP1, EHBP1L1, SZRD1, GMIP, LITAF, HLA-DPA1, IFI16, MAPKAPK2, CD53,
FNBP1, PPM1M, OGFR, WDR81, GRK6, CCDC69, ADPRH, TRAPPC10, DOCK8, SIPA1, CD48, IRF5, WDFY4, TMC8, EHD1, CYBA, LAPTM5, STK40, LPXN, HELZ2, RASSF5, ELF4, CD4, SUPT6H, SQOR,
TAP1, MOB3C, ARHGEF1, APOL3, CYTH1, IL10RA, ADCY7, IKZF1, ARPC1B, ANXA6, GNAI2, LCP2, LSP1, MYO1G, HLA-DPB1, ZC3H12A, LYN, MBNL1, ISY1-RAB43, ARHGAP30, HLA-DMB, OAS2, NFKB1, THEMIS2, ARHGAP4,
GAK, UNC93B1, IL4R, ANXA11, LGALS9, TGFB1, CYTH4, ARHGAP27, SLC15A3, ARHGEF2, SEPTIN9, GPSM3, TNFRSF1B, ARHGAP45, TEP1, RASSF3, PPP6R1, ADAR, CH507-9B2.1, TRIM25, GRB2, STAT6, PTPN1, PPP1R18, CTDSP1,
PTPN6, DNM2, IRF9, RAB35, TMC6, PPTC7, EFHD2, NOD2, WIPF1, FAM53B, SMAP2, FMNL1, TCIRG1, DENND1C, TNIP1, PARVG, RFTN1, XXBAC-BPG246D15.9, MYO9B, SBNO2, TBC1D2B, ETS1, CRTC2, NFKBIE, STXBP2,
PILRA, KHNYN, HLA-B, TMEM127, ACSL1, TRAF3, IRF1, CORO1A, RHOG, BCL3, PSD4, CARD11, GBP2, NUP210, PARP14, TLN1, NFKB2, DIAPH1, CSK, LILRB1, STX11, STAT5A, HLA-E, LCP1, ARAP1,
PIK3R5, HLA-A, CCR5, NCKAP1L, DOCK2, APBB1IP, RUNX3, KLF13, CTSH, MKNK2, HLA-DRB3, TICAM1, PIK3CD, TFEB, PIM3, SUN2, NCF2, NBEAL2, CDC42SE1, PRKCD, CARMIL2, LAP3, ADORA2A, TYK2, FERMT3
